Organism: Rattus norvegicus
Source: Rat Genome Database disease ontology annotations
Evidence codes: IDA direct assay; IEP expression pattern; IMP mutant phenotype; ISO sequence orthology

Genes annotated directly (64):
- A2m (alpha-2-macroglobulin): treatment, IEP PMID:21742475
- Ace (angiotensin I converting enzyme): treatment, IEP PMID:22595130
- Ace2 (angiotensin converting enzyme 2): treatment, IDA PMID:22595130
- Acot1 (acyl-CoA thioesterase 1): ISO PMID:23226270
- Adipoq (adiponectin, C1Q and collagen domain containing): IEP PMID:24669271
- Adipor1 (adiponectin receptor 1): IEP PMID:24669271
- Ager (advanced glycosylation end product-specific receptor): IEP PMID:23251674 | treatment, IDA PMID:23251674
- Agt (angiotensinogen): ISO from CTD PMID:29353218
- Agtr2 (angiotensin II receptor, type 2): ISO from CTD PMID:15587404
- Akt1 (AKT serine/threonine kinase 1): ameliorates, ISO PMID:36044268
- Apoa1 (apolipoprotein A1): ISO from CTD PMID:18332268
- Atf6 (activating transcription factor 6): ameliorates, ISO PMID:36044268
- Atp2a2 (ATPase sarcoplasmic/endoplasmic reticulum Ca2+ transporting 2): IEP PMID:21441944; ISO from CTD PMID:16685413
- Atp7a (ATPase copper transporting alpha): treatment, IMP PMID:24927960
- Bad (BCL2-associated agonist of cell death): treatment, IDA PMID:21296063
- Bax (BCL2 associated X, apoptosis regulator): ameliorates, ISO PMID:36044268
- Bcl2 (BCL2, apoptosis regulator): ISO PMID:21474815 | treatment, IDA PMID:21296063
- Brd4 (bromodomain containing 4): IEP PMID:30483785
- Casp12 (caspase 12): treatment, IEP PMID:26869403
- Casp3 (caspase 3): treatment, IEP PMID:28992627
- Casp8 (caspase 8): treatment, IEP PMID:28992627
- Casp9 (caspase 9): treatment, IEP PMID:28992627
- Casq2 (calsequestrin 2): IDA PMID:21441944
- Casr (calcium-sensing receptor): IEP PMID:22137362
- Cfl1 (cofilin 1): treatment, IEP PMID:27576917
- Chit1 (chitinase 1): treatment, IEP PMID:39700960
- Ctnnb1 (catenin beta 1): IEP PMID:25586361
- Ddit3 (DNA-damage inducible transcript 3): ameliorates, ISO PMID:36044268
- Erbb2 (erb-b2 receptor tyrosine kinase 2): IEP PMID:22285193
- Erbb4 (erb-b2 receptor tyrosine kinase 4): IEP PMID:22285193
- H19 (H19 imprinted maternally expressed transcript): ameliorates, IMP PMID:27796346; IMP PMID:27903964; ISO PMID:36044268
- Hmox1 (heme oxygenase 1): treatment, IEP PMID:23453443; IEP PMID:23853776
- Hsp90b1 (heat shock protein 90 beta family member 1): ameliorates, ISO PMID:36044268
- Hspa5 (heat shock protein family A (Hsp70) member 5): ameliorates, ISO PMID:36044268
- Igf1 (insulin-like growth factor 1): ISO from CTD PMID:11375343
- Igf2r (insulin-like growth factor 2 receptor): ISO from CTD PMID:36462176
- Il10 (interleukin 10): treatment, IDA PMID:23843977
- Ins1 (insulin 1): ISO from CTD PMID:6225876
- Ins2 (insulin 2): ISO from CTD PMID:20828608
- Klk1 (kallikrein 1): ISO from CTD PMID:16129698
- Lepr (leptin receptor): ISO from CTD PMID:35235096
- Map3k7 (mitogen activated protein kinase kinase kinase 7): IEP PMID:22146585
- Mapk1 (mitogen activated protein kinase 1): treatment, IDA PMID:25907942
- Mapk3 (mitogen activated protein kinase 3): treatment, IDA PMID:25907942
- Mir140 (microRNA 140): ameliorates, ISO PMID:31078585; ISO PMID:36044268
- Mtor (mechanistic target of rapamycin kinase): ameliorates, ISO PMID:36044268
- Myc (MYC proto-oncogene, bHLH transcription factor): IEP PMID:30483785
- Mylk2 (myosin light chain kinase 2): treatment, IEP PMID:9005973
- Nfe2l2 (NFE2 like bZIP transcription factor 2): ameliorates, ISO PMID:36044268 | treatment, IEP PMID:23453443; ISO PMID:23353773
- Nos3 (nitric oxide synthase 3): treatment, IEP PMID:29274332
- Notch1 (notch receptor 1): treatment, IEP PMID:32828943
- Nppa (natriuretic peptide A): IEP PMID:30483785 | treatment, IDA PMID:23497378
- Nrg1 (neuregulin 1): IEP PMID:22285193 | treatment, IEP PMID:32828943
- Pik3ca (phosphatidylinositol-4,5-bisphosphate 3-kinase, catalytic subunit alpha): ameliorates, ISO PMID:36044268
- Pln (phospholamban): IEP PMID:22185592
- Ppara (peroxisome proliferator activated receptor alpha): IDA PMID:19317897
- Ryr2 (ryanodine receptor 2): ISO from CTD PMID:16685413
- Slc25a4 (solute carrier family 25 member 4): ISO from CTD PMID:18945756
- Slc8a1 (solute carrier family 8 member A1): treatment, IEP PMID:27058979
- Spp1 (secreted phosphoprotein 1): ISO from CTD PMID:16980342
- Srsf3 (serine and arginine rich splicing factor 3): ISO from CTD PMID:40631627
- Tert (telomerase reverse transcriptase): treatment, IEP PMID:21264070
- Tnf (tumor necrosis factor): ISO from CTD PMID:17909696
- Xdh (xanthine dehydrogenase): treatment, IDA PMID:23843977

Disease: Diabetic Cardiomyopathies
Diabetes complications in which VENTRICULAR REMODELING in the absence of CORONARY ATHEROSCLEROSIS and hypertension results in cardiac dysfunctions, typically LEFT VENTRICULAR DYSFUNCTION. The changes also result in myocardial hypertrophy, myocardial necrosis and fibrosis, and collagen deposition due to impaired glucose tolerance.
Identifier: DOID:9006945
Synonyms: Diabetic Cardiomyopathy
Parent terms: is a cardiomyopathy; is a Diabetes Complications
